White fat cell differentiation
Homo sapiens, miEAA, miRPathDB WikiPathways mature

microRNAs (21):
hsa-let-7f-2-3p hsa-miR-744-5p hsa-miR-106b-3p hsa-miR-1185-2-3p hsa-miR-1179 hsa-miR-6834-5p hsa-miR-144-3p hsa-miR-135b-5p hsa-miR-138-5p hsa-miR-33b-5p hsa-miR-1185-1-3p hsa-miR-182-5p hsa-miR-223-3p hsa-miR-593-5p hsa-miR-153-3p hsa-miR-10b-5p hsa-miR-135a-5p hsa-miR-5590-5p hsa-miR-206 hsa-miR-27a-3p hsa-miR-4645-3p
